# Postoperative cognitive dysfunction

Organism: Homo sapiens
Source: DisGeNET, all sources
Class: Mental or Behavioral Dysfunction

Score 0.1 to 0.3 (4):
IL1B, AGTR1, IREB2, TNF

Score below 0.1, mostly text-mined (89):
APOE, IL6, SIRT1, CRP, ENO2, BDNF, TLR4, HIF1A, PIK3CA, PIK3CB, PIK3CD, PIK3CG, S100B, CCL2, PER3, ABO, ACTB, PARP1, AGER, APP, BCL2, CASP3, CHRNA4, CPB1, CYP2B6,
CYP2C19, DLG4, EPO, FDPS, FES, FKBP4, FKBP5, GDNF, GJA1, GOT2, NR3C1, GTF2H1, CFH, HMGB1, IGF1, JAK2, LCN2, LEPR, MMP9, NEFH, OPRK1, PCSK1, PDE4A, PRKAA1, PRKAA2,
PRKAB1, PTGER3, PVALB, MOK, RELA, SLC2A4, SYT1, TCF21, TLR3, CLDN5, VEGFA, PDLIM4, IRS2, BECN1, RIPK1, SUCLA2, SQSTM1, NRXN1, BAG3, CLOCK, RNF41, KHDRBS1, PPARGC1A, SMUG1, BACE1,
NUP62, DCTN4, GORASP1, WNK1, CORO7, MFSD2A, NLRP3, FNDC5, MIR146A, MIR155, MIR190A, CCR2, OCLN, PERCC1

UMLS: C4721773
